Organism: Homo sapiens
Source: Enrichr library Epigenomics Roadmap HM ChIP-seq
Set type: genes marked by a histone modification in a cell type, from ChIP-seq
Resource: http://www.roadmapepigenomics.org/

Genes (1338):
A4GALT, AADAC, ABCG5, ABI3, ACADL, ACOXL, ACP5, ACSS3, ACTL6B, ACTL9, ADAM30, ADAM8, ADAMTS14, ADAMTS16, ADAMTS18, ADAMTS2, ADAMTS3, ADAMTS5, ADAMTS7, ADAMTSL3, ADAP2, ADCYAP1, ADORA2B, ADRA1D, AGAP1,
AHSP, AIFM3, AIRE, AK5, AKR1E2, ALK, ALOX15, ALPL, ALS2CL, AMPH, ANK1, ANK3, ANKFN1, ANKK1, ANKLE1, ANKRD33B, ANKRD34B, ANKRD34C, ANKRD45, ANKRD55, ANKS4B, ANO3, ANXA3, AOX1, AP1M2,
APBB1IP, APOE, AQP5, ARHGAP6, ARHGAP8, ARHGEF16, ARHGEF7, ARL5C, ARSI, ART5, ARTN, ASCL2, ASTN1, ATP10A, ATP11C, ATP1B2, ATP2A3, ATP2C2, ATP6V0A4, ATP8A2, ATRNL1, AVPR1A, AXL, B3GNT4, B3GNT7,
B4GALNT2, B4GALNT3, B4GALT6, BCL2L10, BCL6B, BDKRB2, BDNF, BEGAIN, BEST2, BLK, BNC2, BOC, BOLL, BPIFB1, BPIFB2, BPIFC, BRS3, BSPH1, BSX, BTG4, BTN1A1, C1QL3, C1QTNF1, C6, C8B,
CA3, CA4, CA5B, CACNA1A, CACNA2D2, CACNA2D3, CACNG1, CACNG5, CADM3, CADM4, CADPS2, CALCA, CALCR, CALY, CAMK2B, CAMK2N2, CAMKV, CAMSAP3, CAPN6, CAPSL, CARD10, CARD11, CARTPT, CASK, CASKIN1,
CAV1, CAV2, CBLC, CBLN1, CBLN4, CBX8, CCDC60, CCDC63, CCDC80, CCKAR, CCKBR, CCL1, CCL18, CCL2, CCL3, CCL3L1, CCL3L3, CCL7, CCR2, CCR7, CD207, CD209, CD34, CD3G, CD40LG,
CD44, CD48, CD70, CD72, CD96, CDA, CDH1, CDH17, CDH5, CDH7, CDK5R2, CDKL5, CDX2, CEACAM3, CEACAM4, CELF3, CELSR1, CENPI, CER1, CERKL, CFTR, CGREF1, CHAD, CHGB, CHIT1,
CHMP4C, CHRDL2, CHRNA5, CHRNG, CHST13, CHST15, CHST3, CHST4, CHST9, CIB3, CIB4, CITED1, CIZ1, CLDN1, CLDN11, CLDN18, CLDN3, CLDN4, CLDN5, CLDN7, CLDN9, CLEC10A, CLEC14A, CLEC2L, CLEC3A,
CMTM8, CNFN, CNGA4, CNIH3, CNKSR2, CNN1, CNN2, CNTNAP5, COCH, COL15A1, COL16A1, COL1A1, COL1A2, COL24A1, COL5A1, COL6A5, COL9A1, COL9A2, COL9A3, COMP, COX6B2, CPNE4, CPT1A, CPVL, CPXM1,
CR1, CR1L, CR2, CRB3, CRCT1, CREG2, CRHBP, CRIP1, CRISP2, CRNN, CRX, CRYBB1, CRYGB, CSF2RB, CSMD1, CSPG4, CST11, CST5, CST6, CST9, CST9L, CST9LP1, CTAGE1, CTAGE15, CTAGE4,
CTAGE6, CTAGE8, CTAGE9, CTSG, CXCL1, CXCL2, CXCL3, CXCL9, CXCR1, CYP11A1, CYP1B1, CYP24A1, CYP26A1, CYP2E1, CYP2S1, CYP3A43, CYP3A5, CYP4F22, CYTH4, CYYR1, DACH2, DCAF12L1, DCAF12L2, DCAF8L1, DCAF8L2,
DCC, DDAH1, DEGS2, DHDH, DKK2, DKKL1, DLGAP1, DLGAP3, DLL1, DLL4, DMBT1, DMRT2, DMRTA2, DMRTC2, DNAH14, DNAH8, DNER, DOC2A, DOC2GP, DOCK11, DOCK2, DOK6, DOK7, DPEP3, DPP4,
DPP6, DPYSL3, DPYSL5, DRD1, DRD3, DRD4, DRD5, DSG2, DTX1, E2F8, ECE1, ECHDC2, ECHDC3, EDA, EDA2R, EDIL3, EDNRA, EFEMP1, EGFL6, EGFL7, EGR2, EGR4, ELOVL7, EMB, EMILIN3,
EMX2, EPB41, EPCAM, EPDR1, EPHB4, EPHX3, EPN3, EPO, EPS8L1, EREG, ESRRG, ESX1, ESYT3, ETV4, EXPH5, EYA1, F11R, F13A1, F2R, F2RL1, F5, FABP1, FAM110D, FAM131B, FAM131C,
FAM163A, FAM167A, FAM170B, FAM184B, FAM20A, FAM3D, FARP1, FAT2, FBLIM1, FBLN1, FBLN2, FBP1, FBXL16, FBXO41, FCGBP, FERD3L, FERMT1, FETUB, FEZF2, FFAR2, FGD3, FGD5, FGF10, FGF14, FGF2,
FGF4, FGFBP1, FGFR4, FIGN, FLNC, FLT4, FMN1, FMN2, FMO6P, FNDC1, FOSL1, FOXB1, FOXB2, FOXG1, FOXI2, FOXJ1, FOXL2, FOXQ1, FOXR1, FOXS1, FREM3, FRMD3, FRMD8, FRMD8P1, FSCN2,
FXYD5, FZD6, GAB3, GABRA2, GABRA4, GABRD, GABRG2, GABRG3, GABRR3, GALNT3, GALNT6, GALNTL6, GALP, GALR1, GALR3, GAPT, GATA1, GATA5, GCKR, GCM1, GCM2, GDF2, GDF7, GFRA3, GIP,
GIPC2, GIPC3, GIPR, GJA10, GJA4, GJB2, GJB3, GJD3, GLB1L3, GLDC, GLP1R, GLRA1, GLT1D1, GNG13, GNG4, GPC5, GPM6B, GPR101, GPR149, GPR153, GPR160, GPR161, GPR162, GPR25, GPR27,
GPR37, GPR39, GPR50, GPR88, GPRC5A, GPX8, GREB1L, GREM1, GRHL3, GRID1, GRID2, GRIK2, GRIN1, GRIN3A, GRIN3B, GRK1, GRM6, GRM7, GRXCR2, GSC, GSC2, GSDMD, GSX2, GUCA1A, GUCA1ANB-GUCA1A,
GUCY1B2, GYPC, GZMB, GZMH, HAND1, HAP1, HAPLN1, HAS2, HCK, HCN2, HCN4, HCRTR1, HES2, HEY2, HIF3A, HKDC1, HMCN1, HMGB4, HMX3, HNF4A, HOXC9, HOXD9, HPGD, HPSE, HRG,
HS3ST1, HS3ST2, HS6ST3, HTR1A, HTR1B, HTR5A, HTRA3, HUNK, ICAM1, ICAM5, ICOSLG, IFITM1, IFITM3, IFNA1, IFNA10, IFNA13, IFNA14, IFNA16, IFNA17, IFNA2, IFNA21, IFNA4, IFNA5, IFNA6, IFNA7,
IFNA8, IGF2, IGFBP7, IGLL1, IGLL5, IKZF1, IKZF3, IL11, IL12RB2, IL15, IL17C, IL17F, IL18RAP, IL1RAPL2, IL24, IL38, IL4R, IL7, ILDR1, INA, INHBE, INPP4B, INSC, IRF5, IRGM,
IRS4, IRX4, ISL1, ISLR2, ISM2, ITGA1, ITIH2, JAG2, JPH1, JPH4, KANK1, KCNA2, KCNA4, KCNA5, KCNB2, KCND1, KCND3, KCNE4, KCNF1, KCNG2, KCNG4, KCNH2, KCNH4, KCNH7, KCNH8,
KCNIP1, KCNIP4, KCNJ15, KCNJ3, KCNK13, KCNK5, KCNK9, KCNMA1, KCNMB2, KCNN2, KCNN4, KCNQ5, KCNS2, KCNT2, KCNV1, KCP, KDELR3, KDR, KIAA0040, KIF17, KIF26A, KIF7, KIR2DL1, KIR2DL2, KIR2DL3,
KIR2DL4, KIR2DL5A, KIR2DL5B, KIR2DP1, KIR2DS1, KIR2DS2, KIR2DS3, KIR2DS4, KIR2DS5, KIR3DL1, KIR3DL2, KIR3DL3, KIR3DP1, KIR3DS1, KIRREL3, KLHDC7B, KLHL14, KLHL31, KLK1, KLK11, KRT2, KRT28, KRTAP15-1, KRTAP16-1, KRTAP2-1,
KRTAP2-2, KRTAP2-3, KRTAP2-4, KRTAP3-3, KRTAP4-1, KRTAP4-11, KRTAP4-12, KRTAP4-6, KRTAP4-7, KRTAP9-2, KRTAP9-3, KRTAP9-4, KRTAP9-6, KRTAP9-7, KRTAP9-8, KRTAP9-9, L3MBTL1, LAD1, LAMA3, LAMA4, LAMC2, LAMP3, LAYN, LCE1B, LCE1C,
LCE1E, LCE3A, LCE3B, LCE3C, LCE3D, LCE3E, LCE6A, LCN10, LDLRAD2, LELP1, LEP, LGI1, LGI2, LGR5, LHFPL3, LHFPL4, LHX9, LIN7A, LINGO1, LMF1, LMO1, LMO3, LMX1A, LNX1, LOXL2,
LOXL4, LPAR4, LRAT, LRFN5, LRP1B, LRP2, LRRC15, LRRC18, LRRC25, LRRC30, LRRC32, LRRC38, LRRC3B, LRRC55, LRRFIP1, LRRN2, LRRN4, LSR, LUZP2, LYN, LYPD3, LYPD4, LYPD5, LYZL4, MAGEE2,
MAGIX, MAL, MAL2, MALL, MAPK13, MARVELD3, MAST4, MAT1A, MATK, MATN3, MATN4, MC3R, MC5R, MCF2L, MCHR1, MCTP1, MDGA2, MEOX2, METTL21C, MFAP2, MFNG, MGAT5B, MGST1, MIA2, MIR106A,
MIR1197, MIR124-1, MIR124-3, MIR142, MIR188, MIR18B, MIR196A2, MIR196B, MIR19B2, MIR205HG, MIR20B, MIR3154, MIR323A, MIR374B, MIR380, MIR381, MIR421, MIR449A, MIR449B, MIR487B, MIR532, MIR539, MIR758, MIR92A2, MIXL1,
MMD2, MME, MMP2, MMP20, MMP23B, MMP28, MOXD1, MRGPRF, MRGPRX2, MRGPRX3, MRGPRX4, MS4A7, MSC, MSI1, MSRB3, MSX2, MTNR1B, MTUS1, MUC4, MUC6, MXRA8, MYCN, MYH11, MYH2, MYO1F,
MYT1L, N4BP3, NAGS, NCAN, NDNF, NDST3, NEBL, NECAB1, NETO1, NEUROD4, NFATC2, NFE2, NID2, NKAIN3, NKX1-2, NKX2-3, NKX2-8, NKX6-2, NLRC3, NLRP5, NMBR, NMU, NMUR1, NOD2, NODAL,
NOG, NOTCH3, NOTO, NOTUM, NPAS2, NPFFR2, NPHS1, NPHS2, NPM2, NPNT, NPPC, NPR3, NPW, NPY, NR2E1, NRG1, NRG3, NRN1, NRXN1, NSUN7, NT5E, NTN3, NTSR1, NXNL2, OCA2,
OLFM2, OLIG2, OPHN1, OPRK1, OPRM1, OR10A2, OR10A5, OR10A6, OR10S1, OR1M1, OR4D1, OR4D2, OR4K1, OR4K2, OR51E1, OR51F2, OR52E6, OR52E8, OR52L1, OR52L2P, OR5I1, OR6K3, OR8B8, OR8D2, ORM1,
ORM2, OSMR, OSR2, OTC, OTOP1, OTOR, OVOL2, OXT, P2RX2, PABPC4L, PABPC5, PACSIN1, PALM3, PALMD, PAMR1, PARD3, PATE1, PAWR, PAX4, PAX9, PCDH10, PCDH17, PCDH20, PCDH7, PCDH8,
PCDHA1, PCDHA6, PCDHA8, PCDHAC2, PCDHGA5, PCDHGB1, PCDHGC4, PCK1, PCOLCE2, PCP4L1, PCSK2, PDE6A, PDLIM1, PDPN, PDZRN4, PELO, PFN3, PGLYRP1, PIK3CD, PIK3R5, PIM2, PIP, PIP5K1B, PIRT, PITPNM3,
PLA2G2E, PLA2G3, PLA2G7, PLAC9, PLAGL1, PLAT, PLCE1, PLCG2, PLEK2, PLEKHA7, PLEKHG1, PLLP, PLS3, PLXNC1, PNLIP, PNMA3, PNMT, PODN, PODXL2, POF1B, PON3, POPDC3, POU2F2, PPBP, PPIC,
PPM1N, PPP1R14A, PPP1R14C, PPP1R17, PPP1R1A, PPP1R3G, PRDM14, PRKAG3, PRKCG, PRKCH, PRKCZ, PROKR2, PROM1, PROP1, PRR5, PRRX2, PRSS1, PRSS2, PRSS3, PRSS30P, PRSS33, PRSS36, PRSS3P2, PRSS50, PRSS55,
PRX, PSD3, PTGDR, PTGER1, PTPRD, PTPRH, PTPRN, PTPRR, PTPRT, PTPRU, PYY, PYY3, RAB27B, RAB3C, RAB9B, RAET1E, RAET1G, RAET1L, RALYL, RAMP2, RANBP17, RAPGEF4, RASAL3, RASEF, RASGRF2,
RASL12, RASSF6, RBFOX1, RBM41, RBMS1, RBPJL, RBPMS, RBPMS2, RGL3, RGS22, RGS6, RGS7BP, RHBG, RHOH, RHOV, RIMS2, RND3, RNF150, RNF207, RNF212, RNF224, ROBO3, ROPN1, ROPN1B, ROR1,
RORA, RORB, RPP25, RPRML, RPS6KA2, RRM2, RSPO2, RSPO4, RTBDN, RTN2, RTN4RL2, RTP1, RTP3, RUFY4, RUNX3, RXFP3, RXRG, RYR3, S100A3, S100A7, S100A7A, S100A7P3, S1PR1, SACK1A, SACK1B,
SACK1C, SACK1F, SALL1, SALL2, SALL3, SAMD10, SAXO4, SBSN, SCGB1C1, SCGB1C2, SCIN, SCML4, SCN5A, SCRT1, SCUBE1, SCUBE2, SDR42E1, SEC14L3, SEMA3E, SEMG1, SEMG2, SERPINA10, SERPINB11, SERTM1, SEZ6L2,
SFRP4, SFRP5, SFTPB, SGCA, SGCZ, SGPP2, SH2D1A, SH2D1B, SH3GL2, SHANK3, SHCBP1L, SHISA2, SHISA3, SHISA7, SHISA8, SHISA9, SIAH3, SIDT1, SIGLEC10, SIGLEC11, SIGLEC14, SIGLEC16, SIGLEC5, SIM2, SIRPB1,
SIRPG, SIX1, SIX2, SIX4, SKAP2, SKOR1, SLAMF8, SLC10A4, SLC12A7, SLC15A1, SLC16A10, SLC16A11, SLC16A5, SLC17A3, SLC17A4, SLC18A3, SLC22A2, SLC22A3, SLC24A2, SLC24A4, SLC26A9, SLC27A2, SLC27A6, SLC2A14, SLC2A3,
SLC30A10, SLC30A3, SLC34A1, SLC35F3, SLC36A2, SLC38A1, SLC38A4, SLC47A1, SLC47A2, SLC4A3, SLC4A4, SLC5A1, SLC5A5, SLC5A8, SLC5A9, SLC6A1, SLC6A11, SLC6A15, SLC6A2, SLC6A20, SLC6A4, SLC7A10, SLC8A3, SLCO2A1, SLFN11,
SLFN12, SLFN12L, SLFN13, SLIT1, SLIT2, SLITRK1, SLPI, SMO, SMPDL3B, SMS, SMTNL2, SNAI2, SNED1, SNTB1, SNTG1, SNTG2, SNX16, SNX31, SORCS1, SORCS3, SOX2, SOX30, SOX7, SOX8, SP7,
SP8, SP9, SPAM1, SPATA3, SPATC1, SPHKAP, SPINK2, SPINT1, SPOCK3, SPON1, SPRR1A, SPRR2A, SPRR2B, SPRR2D, SPRR2E, SPRR2F, SPRR2G, SRD5A2, SRMS, SRPK3, SRRM3, SRY, SSTR2, ST6GALNAC2, ST8SIA2,
ST8SIA3, ST8SIA4, ST8SIA5, STAC, STAT4, STC1, STC2, STK32A, STK33, STXBP2, STXBP6, STYK1, SULT2B1, SUSD1, SV2C, SYBU, SYN3, SYNPR, SYPL2, SYT1, SYT10, SYT17, TAAR6, TACR3, TAS2R16,
TAS2R60, TAT, TBC1D8B, TBL1X, TBL1Y, TBX15, TBX20, TBX22, TBX5, TBXA2R, TCHH, TCL1B, TEKT3, TEKTL1, TESC, TFAP2E, TG, TGFB1, TGFBI, THBS1, THBS2, THBS4, THPO, TINAGL1, TLL2,
TMC2, TMC6, TMCO4, TMCO5A, TMCO5B, TMEM125, TMEM132C, TMEM145, TMEM151A, TMEM154, TMEM163, TMEM176A, TMEM176B, TMEM196, TMEM213, TMEM233, TMEM235, TMEM26, TMEM45B, TMEM51, TMEM74B, TMPRSS13, TMPRSS4, TMPRSS6, TMSB15A,
TNC, TNFRSF10A, TNFRSF10B, TNFRSF10C, TNFRSF10D, TNFRSF13C, TNFRSF9, TNFSF8, TNK1, TNNI3, TNS3, TOM1L1, TOP2A, TOX3, TPH1, TPM1, TPO, TRHDE, TRIM36, TRIM38, TRIM58, TRIM67, TRNP1, TRPC5, TRPC6,
TSHZ2, TSLP, TSPAN11, TSPAN13, TSPAN2, TTLL10, TUBB2B, TUBB3, TUBB6, TWIST2, UBXN10, UCMA, UGT1A3, UGT1A4, UGT1A5, UGT3A1, UGT3A2, UGT8, ULBP1, ULBP2, ULBP3, UMODL1, UNC13A, UNC45B, UNC5D,
VAX1, VEPH1, VIPR2, VPREB1, VSIG2, VSNL1, VSTM2A, VSTM2B, VSTM5, VTCN1, WDR86, WFDC10A, WFDC10B, WFDC12, WFDC2, WFDC9, WFIKKN2, WIF1, WNT2, WNT3, WNT3A, WNT7A, WT1, WT1-AS, WTIP,
WWC1, XKR4, XKR5, XKRX, YPEL4, ZBP1, ZBTB7C, ZC3H12B, ZIC5, ZMAT4, ZNF385B, ZNF521, ZNF880

Gene set: H3K27me3 Brain Hippocampus Middle
